Organism: Mus musculus (genes given as human orthologs)
Source: Harmonizome dataset Allen Brain Atlas Adult Mouse Brain Tissue Gene Expression Profiles
Set type: tissue
Association: gene-tissue associations by differential expression of gene across tissues
Measurement: gene expression by in situ hybridization

High expression (1204):
SLC35E4, WDR44, GSTZ1, POU5F2, MAN2C1, HDAC2, CDH2, RBL1, NAA20, NLGN2, FZD5, XRN1, HUWE1, TIMP2, RBM14, SWI5, RNASE13, RPS23, SOX11, MCFD2, PCSK1N, CAPN10, NIPAL2, TMX1, RFX7,
ZMYM4, GZMK, NKTR, PCDHGC4, ASB4, GPR171, PCNX4, C11orf91, TRA2B, RMDN1, MACROH2A1, TNFRSF19, TSPAN6, SLC49A4, PSMB4, CDK5, ISL1, ZMYM3, MAST1, SENP7, C2orf68, RPS2, MBOAT7, IAH1, PLAGL1,
MYCBPAP, DOCK7, KLHL10, AGER, NFRKB, ACADVL, OR4N5, PKP1, CIMIP4, PCSK1, ZNF580, CITED1, USP22, EYA1, PLXNC1, BRWD1, LCA5, NYAP1, SST, SLIT2, RIC1, PDILT, ZNF426, TRIM56, DUSP11,
TLR2, ANKS6, FGF3, PXYLP1, DLEC1, ESR1, KDM5A, VSIR, NXT1, SYT5, OMP, RACK1, MSRB2, MOV10, MOB3A, EFNA5, FZD8, POPDC1, KISS1, CBX5, LEPR, ACP1, PRPSAP2, SLC35F5, RPL5,
TSN, ATP2C2, VWA3A, ATIC, PP2D1, MTHFD2L, ODAD1, DYNC2H1, DERL2, SRSF2, GLYR1, SFXN1, GPC4, ATF7, KCNE3, GRN, DYNLRB1, CUTC, DRC1, CD200, IL10RB, DCAF10, PPP1R14C, SURF4, CEP68,
MTM1, CUL7, PRRC2C, GPLD1, CDC25C, ZNF551, MCM3AP, TCEA2, FHL1, MAGEL2, GCK, MMAA, MAP3K19, NMUR2, RAB9B, RPS12, ETS2, GALNS, SCNN1A, PNMA3, PLAC8L1, RNF128, TEX9, DNAH1, NPDC1,
GSX1, FGFR3, COX17, LSM14A, TTYH1, TAS2R40, CD8B, DBN1, GPX6, MARVELD1, SETDB2, GTF3C2, MAEL, TSPAN12, SARAF, BLK, SCRG1, HSPB7, MICU2, VIL1, CD5L, TTC8, LMO4, MS4A8, AIMP2,
GTF2I, ESYT3, GPR85, SYCE1, F8, AGRP, SLC7A1, CHD2, GPR174, POLA1, ACIN1, BMAL2, ALG5, GCA, PRMT2, ZDBF2, FSCN2, CDKN2C, SMARCA1, RABL2A, RPN2, ZNF250, COQ4, KIAA1328, HM13,
CHMP2A, GPX3, ASTN1, PRMT1, ENTREP1, GDPGP1, FKBP6, PGRMC1, TNPO1, ADAMTS1, CFAP418, DONSON, RCN1, EPYC, TAF9B, SLX9, SLC5A9, SPINT2, NUBP2, SEC61A2, CST11, ZNF410, EXOSC10, FGF14, SOD1,
YME1L1, ERP27, ATP8A1, MARVELD3, MPZL2, MESD, ILK, TRIR, ERO1A, IDO1, HSPA13, MINDY4, MTERF3, DNAJC16, WDR73, FAM90A1, LTC4S, LGALS8, LYG2, BSX, MLC1, CCDC15, CRYZ, AADAC, SSR1,
RIOK3, CFAP77, GATC, APEH, OSGEP, RPL7, ORMDL3, RBM39, ARHGAP36, SLC6A6, ILF3, HDC, NUP210, RAB2A, TMEM176B, DYTN, LY9, OAF, SLC5A3, DIO2, SPZ1, TSPAN3, PSMB11, N4BP2, TP53RK,
PNLIP, FRAT1, USP24, RNPC3, STX16, MFSD2A, ZNF202, C16orf54, ANAPC5, RPL15, RPS10, GPR50, OPN1LW, GPR35, PPOX, IL4, SENP2, ITIH3, DPH2, TRMU, TTC4, PDIA6, UFSP1, DLX1, RPL30,
GNB2, POLD2, ZBP1, TRO, DNAJC17, NXPE2, MEMO1, AMT, FOXB1, N4BP2L2, GPAM, WDR27, MALL, EMC3, PIK3R4, EPB41L4B, DNAJC11, POMC, OTP, NOP56, MSN, XPO6, RPS19, SGCZ, ADAM29,
PPEF2, CRELD2, CPA4, STARD3NL, P2RX6, RPL35, PSMC2, OVGP1, PEX12, GAS2L1, HTATIP2, RPS11, PMVK, ACOT12, SOX12, TAC3, GPR156, DPM3, MED21, TRAPPC5, PHF1, BUB3, CEP15, KLKB1, SERPINA10,
CFAP44, AMFR, SLC22A13, MKRN1, ZNF567, CST5, BRCA1, COL6A2, C14orf180, CROCC, GTSE1, RHPN2, SDC4, MRGPRE, XIRP1, NEUROG1, SGPP1, INTS8, TTLL6, IFT52, GPR101, RCC1, PACC1, HPRT1, LCA5L,
SFT2D2, MTMR9, TNRC6B, GATA2, IST1, IGFBPL1, GDF9, CD63, DNA2, AFF4, SCAMP4, TM7SF3, PDIA3, TMEM97, GPANK1, TRMT2A, CCDC127, GRXCR2, CARTPT, CDX2, P4HA2, PRSS33, RGS9BP, NIT2, COQ8B,
AQP9, STARD7, GHRHR, ALDH16A1, SHISA2, SSU72, STX3, NR0B1, NR5A1, ITGAM, CNN2, PSME1, CCT2, HOOK3, LIN7C, SLC33A1, AKAP8, XBP1, SLC31A2, ABCD1, REXO2, MYL6B, CYP21A2, LAMA4, NOP58,
OSTC, ZNF565, BMP10, AKAP8L, SLAMF1, NPL, DENND1A, ABAT, WDR81, GPR19, SEMA4G, N4BP1, BCAS1, FASTKD4, C5orf34, CD86, GET4, SYNJ1, TMED3, CCDC180, CDADC1, TMEM67, MORF4L2, THUMPD1, TLE2,
TOR1A, C3orf52, BMP2, NXPH3, CHST9, BAIAP3, LRPAP1, AARSD1, PAPOLA, C22orf23, BARHL2, NSMCE1, PRMT6, VIM, LANCL1, WDR6, SLC17A9, TSTD1, UTF1, RPL23, SYTL4, LRRC43, GET1, RTL5, TOP2B,
ZNF43, LY6H, TP53, NAA80, TRRAP, LY6D, NDRG2, BTNL2, HINT2, OCLN, ARMCX3, NCAM1, PLAC1, PLK4, GRHL2, CD1D, JAM3, IL17RE, CDC14A, RCCD1, MASP2, THAP1, ATOH1, RSPH3, IGSF1,
CERS5, ANGPTL7, QNG1, GNAI2, NTRK2, ADGRL2, SPIDR, FEZF1, RAMP1, MTMR6, CNR2, MPPED2, IFT27, CRABP1, TRIM28, ATAT1, NUP205, HSPA2, NOTO, MTNAP1, ZMIZ2, CRB1, SREK1, SERPINA3, RFX1,
TMEM185B, SRP14, ATE1, KCNK13, KIF4A, C19orf38, ASB6, RSPH4A, SDC2, FAAP100, HSP90B1, C18orf54, QSOX2, SSTR1, CUL4B, SAMHD1, TIMCC, GC, RING1, GNAS, UHRF1, ERN1, PCDHGC3, GABRQ, UHRF2,
ADCYAP1, CMIP, PLCD1, CCNB1, PHKB, PARP9, RBBP6, OPN4, EIF4A3, DKK1, TARS1, ZFYVE19, LRTM1, ALDH2, NRM, LOC102723899, RNF215, INAVA, FBXO8, LARS2, TMEM179B, HSPA5, ACOXL, GDPD2, PRKRIP1,
SPMAP1, P3H1, ZNF764, RPS25, TUB, TMEM9B, ZNF346, STAT3, ZMYM5, KDM4B, RPL37A, KATNBL1, CD300LD, TAGLN2, MEOX2, NAGPA, PCDH9, FAM76B, PMCH, SRCAP, GABRP, RPS8, CD38, BCL3, CDHR2,
FGG, MAP6D1, AMIGO2, POU2F2, RHEBL1, CDK20, PARP8, C18ORF21, CCN4, EGFLAM, ZBTB20, IFT81, SGCE, CPNE3, GPRASP3, TSLIG2, IL17F, RPL19, RPL8, SP4, TXNDC5, PARP12, HFM1, MTARC1, PELI1,
TMEM9, VIT, TMLHE, SLC7A7, DCLRE1B, MRGPRX2, PCBD1, BCL2A1, RNASE2, KDM5B, MARCKSL1, RNH1, CCDC77, METTL22, ARL16, TRAPPC12, NKAIN4, ITLN1, CISH, TRIP4, S100PBP, TCL1A, SULT6B1, CLIP2, KCNA5,
P2RY6, SSR2, RNASE9, TUBG2, SMCO1, CFAP410, TMEM165, CCNC, MARCHF7, CACNA2D1, ANAPC4, CNN1, BBS10, ACCS, SRSF1, CLCC1, QPCTL, UNC45A, ZEB1, MKI67, IKBKB, GRIK3, C14orf119, NLRC4, FLT1,
CHST7, ZCWPW1, ZFR, ACADS, HES1, CLN3, AADAT, PHF12, CRX, LRRC45, MTA1, SLC67A1, TOR1B, SERGEF, ARHGDIA, RBSN, GTF2H2, ZHX2, POLE, STAB1, SGSM1, PKP3, SEC61B, EDN1, GIN1,
DAPK2, BIRC3, BTG3, ALOX12, EPOR, DYRK1A, MAGED1, PLA2G6, RHBDD2, SAMD14, DNAI4, NLRP3, UBL5, KIAA0753, TSPAN10, CUL1, CD274, PEG10, DNASE1, SLC26A8, BTBD16, ELF2, TSR3, CFAP58, VRK2,
BTK, AATF, ASCC2, INHBE, ERP29, ECI2, MYOZ1, CAMK1G, ANKRD61, REST, L3HYPDH, TFCP2, RNF170, NDN, DDX39A, RALA, ZSWIM5, TIPIN, PKN2, RPS6KA6, DNAJC19, FAM149B1, SPTLC3, MAFK, LYPD3,
KMT5B, SLC15A2, TMEM106C, TAPBPL, FAM20B, KAT7, PRSS41, DIS3L2, ETV4, IRF8, AKR1B10, FOXJ2, PMPCA, ANGPTL4, MYD88, ANXA9, DOHH, DOK7, DEGS2, RIPK3, A1BG, STAT5B, AMY2B, SPRY1, LURAP1,
EPM2AIP1, RNF144B, LIMK1, SLC38A7, DNASE1L3, AGBL2, CD84, CTSV, TCTA, ROGDI, ZCCHC18, WBP4, RER1, LSM12, APOBEC3B, CA8, CCT4, FBXO10, S100A6, RAX, ARHGAP24, ATXN7L1, ARMC7, MMS19, MUC15,
HIGD1A, PDGFD, HSPH1, OBI1, ABCC9, LINGO4, DCAF12, CEPT1, PLSCR3, GRIK5, ELOF1, ACER3, MS4A7, FKBP15, RNF121, RPGR, MYOM3, C19orf53, TNRC6A, GLDC, DDX39B, MIOX, ACSS1, RPS3, UNC5D,
SSH3, MORN3, CALCR, DLK1, PPAN, SPECC1L, NFKBIL1, HPX, LRRC71, TCTN2, BBX, MTMR10, CRLS1, SIX5, DAPL1, RCAN1, RBM5, NIPAL3, PAH, LUM, MTHFR, FNDC9, ADGRE5, MED1, IL17RC,
ZNRD2, ZNF445, RFXANK, FRG1, CFD, CD40, LRRK2, PDGFC, RP1L1, HNF1B, POU2AF1, CCDC80, CNGA4, FAM53A, ZFP82, TMC8, CD209, KRTAP13-2, HES7, GPC3, TMEM179, AQP5, NLRP5, B3GNT1, LMNA,
ERMAP, ABHD8, DNAJB9, DDO, RRP12, LIF, VMAC, ZDHHC18, SLC16A10, NEMP2, TIFAB, HNF4A, MCTP1, METTL8, RPL21, XRCC2, LMF1, MRPS34, YJU2, ACY1, PABPC4L, IGSF8, NYNRIN, WDR55, PAFAH2,
ECE2, DCTD, RPS21, ADAT2, USP4, DCAF7, ADAMDEC1, RPS6KA2, PEA15, IP6K2, CIB1, LRRC66, LRCH1, HOXA10, PCDHA7, MARCHF8, C9orf40, CD163, TMEM176A, RASSF9, LBX1, FAR1, FBLN1, HOXD10, CXCR2,
RNASET2, ENDOG, ARMC8, SKIDA1, FERMT2, IL7, CAPN6, LONRF3, EPB41L4A, IL13RA1, RARA, CNR1, MTARC2, SLC25A32, IRAK1, PODXL2, HDAC6, SPTSSA, MANSC1, ZCCHC9, SHROOM1, PGR, PCDH19, BIRC5, RPN1,
ANKRD13D, USE1, PLIN5, GTF2H3, METTL25B, RRH, TRIM27, TMBIM6, C1GALT1, TESPA1, CXCL10, C1QTNF2, GIGYF1, G6PC1, ARL6, PCDHGA12, FAH, KDM2A, ATG16L2, GATA5, PPM1N, TMPRSS11A, H2BC10, PTPN6, PDIK1L,
TDRD1, LZTFL1, RNF139, TGFBR1, F10, HTR3B, CDK4, CYP26A1, RAB27A, ANKRD10, CGRRF1, CASP6, CASP2, PCDHB16, AKR1D1, CTXN2, FCGR2B, MYEF2, GPS1, ZFYVE27, SLC44A5, TARBP2, CRTAP, FXR2, ADAMTS12,
OR4C3, SLC35B1, SMPD1, PRR14L, HDGF, PTPRA, HNRNPF, EPCIP, FAM178B, TAS2R42, IL20RB, ARMC10, METAP2, CAPNS1, CLCA1, ZNF790, STXBP2, AKT2, DNMT1, RERE, CPED1, TP53BP1, C1GALT1C1, KLHL36, USP21,
PKD1L2, PPP1R9A, RFC4, HSD3B2, UGT2B10, BSND, NUDT11, MMP11, TEKT1, SPATA24, CCDC82, TCF3, SOX14, AR, TMEM47, CHORDC1, YTHDF2, ARRDC1, RAD51B, VKORC1, ANKUB1, POFUT2, SNX33, FCER1G, SSBP4,
UBE3A, HACD2, ME2, CHTF18, EXOC3L4, SLC13A5, NHLRC3, GLP1R, SCG2, SCRIB, RRP7A, MAJIN, PYGL, KLHL5, OGFOD1, RYR3, ZNF362, FRAT2, MATN4, GAL, TMEM53, SAP130, WIF1, ZNF691, ART4,
GALM, CDH22, SEC31B, MR1, IL17B, GMPS, AGPAT2, NXF1, CRYBB1, CLPSL2, SSBP3, HSD3B7, IGDCC3, PCDHGA11, TBX3, UPK3B, BNIP2, AS3MT, KCTD10, KRT40, HNRNPH1, GART, ZP3, CAAP1, PTPRO,
ITGB1, EML6, CNGB3, PLEKHA3, TRH, C1QB, STMN4, ARMC12, IL36A, AURKB, METTL21C, DSC2, EIF4E3, FAM227A, ADM, MRGPRD, NCOA4, SAV1, D2HGDH, DNAJB13, SCNN1G, ALKBH3, MRGPRG, RPS27L, WDR33,
SULT1C3, CSPP1, CETN3, TIGD3, NOVA1, GRIN2D, SNCAIP, FLNA, KRT81, NCAPG2, DDX5, JPT1, NUDC, DDX55, ST8SIA3, SECTM1, CASKIN1, NGB, DCBLD1, TUBB3, DYRK1B, GCLC, CFAP54, LIPT1, KLK12,
MAN1B1, C5orf46, PIGV, ZCCHC12, FKBP10, RNF183, HOXA3, RNPS1, CHRDL1, SLC5A11, LYPD5, UGT2B28, EPB41L5, CPNE2, FXYD6, PTPRN, COX16, CRTC3, ELF1, CFAP68, PTCHD1, TATDN2, NTPCR, NPR2, PTS,
CREB3L2, NUB1, RBM11, CCDC59, SNU13, LIME1, EDEM1, ANXA1, EXOSC2, CALB1, ABCB11, GPC1, STKLD1, TBC1D21, AREG, ZFP64, ABTB1, PIERCE2, EFNA2, PLXNB2, GLO1, EXOC3, BDKRB1, TXNDC11, PCBP4,
EMC6, PTOV1, PRPH2, PLPPR5

Low expression (406):
MYO5C, STK10, MS4A1, ATG4C, IFI16, ZWILCH, SPRY3, C5AR2, SNX7, HCFC1R1, TAX1BP3, RASGEF1B, STK38L, OVOS2P, ITGBL1, TMEM230, TTC39B, RECQL, BLM, FBXL20, G0S2, CLMN, TLN2, SCN1B, GCDH,
KLHL38, EFHD2, CKM, CCDC85B, ATP6V0D2, ASAP2, CXXC5, HAS3, DEPDC1B, GPR160, EID2, MKNK2, UBE2G1, TPPP2, CDYL, SGK2, CDS1, HNRNPH2, INSR, TAOK3, TMEM52B, PACRG, PIWIL1, ZNF707, KCNA6,
KLK7, ESF1, GCM1, PABPC1L, SLC13A4, POLR3G, OPA3, HS6ST1, LOC100129520, TXNL4B, LPIN3, KLRG1, KMT2B, ANKRD40, SLC44A1, TMEM88, UBE2B, KRT75, FBRSL1, TREML2, ITGA9, MGME1, TATDN1, TXNDC8, MYBL2,
FBXW9, CNNM2, GPD1, TLR5, PAX5, PPHLN1, PCOLCE, IQGAP3, TMEM106A, PANK1, SKP2, PGP, LRRC8B, TIMM10, FLT4, ARC, UBE2W, CABCOCO1, ABLIM1, ANKRD34C, PURB, FBXO27, FAM131B, INPP5J, OTUD7B,
EFCAB11, PIN1, TUFM, KLF13, PPP3CC, RASGRP4, AIFM1, LPCAT4, PIGQ, H2BC7, DDIT4, JMJD4, TMEM170A, STAT2, ATP2B2, ACTA2, HEXIM1, TRIM37, CCDC134, PRP4K, LYST, ANAPC11, KHDRBS1, LRRC8E, ZNF804A,
ETV1, FAM168B, TMEM252, UPK2, CHCT1, VTI1A, CENPI, XYLB, NUDT19, MAGEA10, ARL14EP, RIOX1, TAMM41, BAG5, MRE11, GPR137C, ENTPD7, FLNC, PDCD10, DLGAP3, SPAG4, TM4SF1, APOB, ZNF668, RNF220,
MARK2, MYO6, GBGT1, IER5, TNKS, PYROXD1, DCUN1D3, TBR1, NABP1, SUGCT, CPLX1, TMEM256, FRS2, GSTK1, TEPSIN, GPATCH8, RASA3, U2SURP, LIPF, ATP2A2, C1orf216, TUFT1, TRMT1L, PIGA, NAIF1,
TTC28, CLGN, PLCH1, MECOM, SLC25A53, IL40, C8orf34, MINDY3, ESCO2, KCNJ12, FBXW7, ATXN7L3, PIGB, RAPGEF3, CITED2, ZNF212, FOXI2, JAG1, PPP3R1, HOXB5, OSGIN2, SARM1, POP5, CRLF1, ANKRD33B,
KCNAB3, SLC24A2, DIPK1A, ARAP3, TBC1D30, PLS1, FANCA, RRP1B, CERK, CLMP, SGTB, KHDC4, ADAM23, GAPDHS, NRN1, SERTAD2, PCYT1B, NRIP3, SAP30L, BORCS8, ASIC4, LTB, TMED7, EHD1, CARF,
SURF2, RALGAPA1, RIMKLA, GPR155, ANGPTL6, ADCY9, YIPF1, PC, SF3B5, ASPRV1, ADAP1, ATRX, WDR38, POLR1B, CERCAM, KLK8, DCBLD2, MESP2, ZNF174, CHIT1, POFUT1, BRPF1, GNA12, CTNNA2, GNAL,
NOX3, MARCHF5, CIT, CASZ1, SSUH2, MYOF, CPAP, ROBO2, GRM4, TK1, EPN3, IRAK1BP1, RPAIN, TAS2R4, LOC646862, VGLL3, TMEM26, KRT32, GRM3, CNIH4, CYTH3, RNF145, ADGRF3, SLC26A9, TPRKB,
LRFN4, PFN3, KCNA1, KRT222, EIF4E, BFSP2, NECAB3, SERPINA5, ITGB4, MGAT5B, TRIM7, GRID2IP, ASAP1, WWC2, RGS7BP, FAABTP, FGD4, RTF2, TFIP11, MGST3, PDGFB, WDR36, UBE3C, BCAS2, SORT1,
CCDC102A, ZBTB45, CSGALNACT1, TGS1, HEATR3, PDE4A, KDM7A, LRIG2, BLTP3B, RHBDD3, EXOC3L1, CDHR1, TMEM185A, NAPB, NCAPD2, KIAA1217, LOC390937, CELSR2, BOLA3, BRSK2, CFAP126, STAP1, SEPTIN2, SYNJ2, NDUFB3,
RNF146, TSACC, DDX28, HECTD1, DIMT1, UBASH3B, ATP5MJ, MAP1LC3A, PADI3, PRRT3, PPM1J, CUEDC2, ZNF469, RNFT2, SPATA6, PARD6A, MIEF1, HEPH, FABP2, KCNC3, HAAO, CPEB3, ANKRD12, IPPK, PIP4K2A,
TMEM61, IGF1R, SYT15, TSFM, TALDO1, NXPE3, PPP1R14A, JSRP1, TRMO, C15orf61, NDUFAF4, MAP3K13, PRKCB, RNF157, ZIC1, POLR1E, SMIM1, PCNX2, RAMAC, TUBB2A, MMP23B, TRPM8, FMR1, GADD45GIP1, JAKMIP2,
PHACTR3, BCL2L15, HEPACAM2, AFAP1, YRDC, DESI1, TTLL11, GARRE1, ARB2A, BPGM, MYO18A, DLG3, NUDT17, MAST4, COQ3, PLEKHO1, AMDHD1, ACYP2, ZSWIM2, TRIM54, GRIN2A, GID4, INSC, EGLN1, LGI2,
FAM117A, LCP2, CBLB, TRIM65, BRAF, SGCA

Gene set: core of T-DMH
